skin
Homo sapiens, Harmonizome dataset HPA Tissue Protein Expression Profiles

The integument of an animal (as a fur-bearing mammal or a bird) separated from the body usually with its hair or feathers. (BRENDA Tissue and Enzyme Source Ontology, BTO_0001253)

Set type: tissue
Association: protein-tissue associations by differential expression of protein across tissues
Measurement: protein expression by immunohistochemistry

High expression (271):
CRLF1, FBL, DTX2, SUPT16H, KRT82, MLANA, TYR, CST6, KRT10, ALOX12B, CD1A, TYRP1, DCT, TCF21, IWS1, ARHGEF40, KCTD7, MBD4, TEX13B, TMEM218, OR10C1, ASCC1, USP33, DSG1, TMEM134,
STC2, ZNF333, MND1, EMP3, SCUBE3, TAOK1, DAPK1, LYLDT1, LY6G6F, EMG1, NICN1, GPC1, ITM2A, KIF7, LOC102725415, CASP14, EXOSC1, MKRN1, GARIN2, PRTG, CLCA2, CATSPER2, VPS50, CNKSR2, C19orf18,
TMEM43, SGTA, PERP, HDC, NGDN, KPRP, EEF2K, NPRL3, HTR2C, PRSS37, TAB1, SLC13A1, PHETA2, AGRP, ASPRV1, C2orf66, SLC5A7, DSN1, COL17A1, HSD17B12, IGSF22, SOD3, MGAT4D, EFEMP1, MPHOSPH6,
PTGES, SLC25A48, DMAP1, NUAK2, DDX50, PPFIBP1, MRGPRE, VWA3B, CA14, CYTH3, ARID5A, KCNE5, ZCCHC18, TMEM132B, SOX15, SURF2, FOSB, ABCC9, C6orf58, CCDC148, PON1, CAPN6, EFS, POU2F3, CYB561D1,
DDB2, LINS1, EXOC3L1, RIN3, ZNF709, RFC2, SEL1L, PALMD, BRD1, INPPL1, CCR2, LGALS7, CELF4, OIT3, FSAF1, BANK1, ZKSCAN8, CCDC110, AHNAK2, TMEM63C, DEPDC1, GZMH, DGKG, PTGS1, CACNB2,
CRIP1, CENPL, CAMKK1, MIDN, CFAP61, DIS3L2, DDX11, TNPO3, ZNF527, PTGDS, IL4I1, CTXN2, PDGFA, CKMT1A, CKMT1B, TPPP2, TBCEL, RFC1, SCNN1B, ANGPTL6, TEDC2, TMPRSS9, CPNE8, IL1A, KRT1,
GATD3, SEMA5B, FBXW8, LRP2BP, SH3GL1, PSMD4, KLHL17, HEPHL1, SLC38A4, APOE, ALKBH2, CALML3, PRDM1, FLG, MEF2A, POLR3G, FBXL9P, ZNF652, CAV2, S100A16, PTPRH, MIDEAS, PFN4, KCNV2, KIAA0319L,
RP1, SHLD2, SPAG9, COX8A, MITF, RPP30, RPS3A, TAF1A, ANKS4B, ELMOD3, CGREF1, ADCY5, AUTS2, RMC1, CD99, CERS3, MAS1L, E2F2, TULP2, UTP6, RARS2, STOX1, P3H1, FLACC1, MRPL14,
STAB1, PLCH1, NRP2, ITGB3BP, KANK2, HEATR1, CD207, TRAM1, LIG3, SUMO3, QPCTL, IL12B, NSFL1C, DMRTA2, GRHPR, DYRK1B, NUP107, DEGS1, KDM4E, AKAP11, LCE6A, NISCH, VAT1, FIGN, CDKL2,
MTURN, NELFA, GTF2H1, ATF7, PRICKLE2, DDX60L, STK40, CYB561D2, MSL3, YARS2, S100A14, ZFP1, GTF2F2, CEP95, KLK9, TAFA5, RECQL, KLF4, PNLDC1, SFN, TTF1, ASCL3, PMF1, DMKN, NAF1,
GTSF1, PCYT1A, BCL11B, MAP7D3, TMPRSS5, GPC3, DUS4L, CALCRL, SPRTN, CCDC61, SMYD4, PPIL4, COLGALT1, ETV3, ERN2, TET3, LPA, COMMD5, ARNT, KCTD20, COL18A1

Low expression (1386):
MPRIP, EME1, ACAT2, FITM1, DUSP1, IRF7, SSR3, GRAMD2B, RTP3, RBM33, PABPC4, MIR6859-2, KHDC3L, TMUB1, GPD1, GLG1, PKIB, NRP1, RNF216, ATG12, LDAH, PPP2R2A, LZTS1, CAMK1G, EAF2,
TPH1, MDM4, PPM1K, SLC19A2, PURG, SLC35F4, MORN1, CCM2, GCAT, TEC, B3GNT9, SLC22A23, GRAMD1B, NUFIP2, MAN2A1, LMX1A, DKK3, FTSJ1, PRKAR1B, INO80D, ALPK3, HDHD2, ADAD1, KRTAP23-1, BCL10,
WHAMM, UGT8, SAFB2, WNT7B, SFXN4, B3GLCT, CHML, ARID5B, NDRG4, TRIM31, NEK8, ASAH1, FAABTP, LYPD2, PPA1, ALKBH4, GGCT, RAPGEF4, DHODH, EPHA2, DCTN4, NGLY1, SHROOM2, ALDH5A1, SLC27A4,
GLOD5, ARL5A, ARL5B, ZNF599, ALPK2, HEPH, IK, LRRC8A, CMTM4, MRPL50, FRMD5, TWSG1, SPAG5, TRIM64C, TRIM64B, RNF10, FREM2, HDHD5, DQX1, TSPYL1, SLC50A1, SCARA3, NCKAP1L, NUBP1, TMEM231,
TPK1, CEP350, GBA2, MPI, GPR22, SUGP2, TRIM44, ABHD2, F2RL1, TAF6, PPP2R2D, PPP2R2C, IGSF10, ERGIC1, IL5RA, DDAH1, TNIK, MX1, WDR26, IGDCC3, CSTF1, CIMIP2A, TMIGD1, SIRT4, PCDH7,
TMTC2, PEX16, DLD, CRBN, FGF3, PDK4, ARHGEF2, RNASEK, RNF213, RRAD, SRM, EXOC1, PDHB, DNPH1, NUDT4, BAZ2B, PLEKHA2, TMEM144, DARS2, CACNA1H, MAN2A2, SEC23B, CHRNA1, NDP, TNS1,
NMUR1, USP7, BMP3, ENKD1, TBC1D30, MIR9-1HG, CFAP251, EMX1, SIGMAR1, ANAPC4, MAMDC4, PFDN5, ZC3H12A, MIPOL1, OR2W3, SRRM3, NUDT15, ADAM22, CHRNA7, ENTR1, AASS, OXR1, GALNS, UBE2N, ANP32A,
EMCN, MRAP, SANBR, TBX4, ATP2B1, COA6, BTBD1, JAG2, PGBD1, MFAP3, GORAB, IL3RA, ZNF341, ABR, KANK4, NOVA1, PDXK, PGRMC1, TMEM87A, IQGAP3, DTD2, ITPA, MPZL3, MRPL3, KIF13B,
RNASEL, ID4, YIPF3, MARK1, PFKP, GPR3, USH1C, TBC1D24, CRYZ, COMMD2, MLYCD, POU6F2, SLC25A32, EDEM1, PODN, NUDT21, INO80C, PLAA, PBX1, TMEM234, FST, NIPSNAP2, TCEAL7, RBBP9, ARPC5L,
ARPC5, LSR, CFAP418, PSMD2, ZNF596, ACTL8, GATD1, RIMBP2, EDC3, ZNF285, MRPS12, RNF111, BACE2, PPM1E, TSHZ3, ACTL9, ZNF132, RTL3, EEIG2, LIFR, BOLA2, CLDN12, ST8SIA6, PIP5K1C, SDC3,
ARSB, STAU2, CTSA, COX6B1, STK32C, PRMT5, NRK, CIDEC, PARVA, TFIP11, SERPINB6, SPICE1, GSDME, DLGAP2, PTPN21, LRRN4, CPZ, PEX3, COA1, HGS, IMMT, MSRB1, SPATS2, TM9SF2, SPRY4,
RANGRF, CCNI, SLAIN1, SYDE1, PCNX4, DNAI4, AHRR, LRIG2, LGI1, C1QTNF1, RNF138, STRIP1, OAZ1, MINDY1, MAN1A2, LINGO2, ACACB, CDH7, MTM1, LRCH3, CCDC28A, AUH, WDR44, NUBP2, ZNF251,
FUT8, AGPAT4, TGIF2LY, PNPO, LPAR5, CACNA1G, NEK7, ADAMTS4, TBC1D12, ZNF704, GRIPAP1, CDK16, CEACAM19, EMC7, CEP85, FASTK, RORB, SLC66A1LP, PEX2, PLEKHD1, ACOT13, ZNF570, PTCD3, TNRC6A, CADM4,
CDK20, PDP1, DIPK1A, TPP2, IARS2, NF1, TRIM68, ADGRG5, LPIN2, USP50, RHOA, PITRM1, SYNJ1, KCNC4, JMJD7, PLA2G4B, JMJD7-PLA2G4B, ACP1, SCLT1, UHRF2, RAE1, FAM174B, IGFBP6, CPB2, UBXN11,
CRPPA, GATA2, IQCB1, NCOA1, SPATA31F1, DENND11, GPR180, TSC22D2, HTR2B, CCDC47, STARD10, RPS6KA3, INHBA, KCNA6, GNB1L, SCNN1A, FAT1, PGD, OR8S1, SRD5A3, B4GALNT4, LY75-CD302, EFHC1, ARHGAP6, NTRK3,
ATP2B2, ILK, METTL13, HCRT, PARD6B, ASB10, PAPLN, PPP1CC, ACAA1, GIPC1, PDIA4, DOCK6, MGAT4A, USP28, MTFR2, COG3, FZD10, LMLN, EOLA1, EOLA2, PUM1, RFNG, BET1L, JAK1, ZNF266,
INF2, IMPDH2, MYBL2, RRP15, UBALD1, THOP1, DDOST, DPYSL4, SRPRB, CLCN7, DNAH8, DLGAP1, HJURP, KCNJ16, ATP5MGL, ATP5MG, ADCY1, FER1L6, ATP5IF1, ABL1, GABRG3, ADARB1, CRADD, ITIH3, KCNS3,
ZNF507, CCDC7, MDH2, TRIM21, MAS1, CENPI, MIA3, PCYT2, TRIM38, AKT2, SLC25A26, SKOR2, PMVK, HFE, MTX3, FECH, TTC14, ZNF140, ACOX1, ADAT1, PHF12, ORC5, USP48, TIPRL, HKDC1,
ATP5F1B, BCDIN3D, GLT8D2, GFI1B, CLCN2, SNX33, LOXL2, TEAD3, LIN54, LRTM2, TAC1, ZNF48, CAPNS1, MOCS3, DDRGK1, ACSM5, HSD17B4, MOGAT2, GPR4, WNK2, ZNF320, DONSON, TNFRSF12A, AKR1A1, MPV17L,
SAMD7, OPA3, SEMA4B, MBTPS2, COPB1, CENPV, TTC39A, VAV1, ORAI2, TPBG, GJB6, PMS2, NDUFA13, SIL1, PKD2L1, GRB10, RNFT1, ZBTB26, MRPL1, GOLGA7, GOLGA7B, KDELR2, TBC1D25, PPM1L, WNT2,
MAD1L1, GPCPD1, GMDS, C4orf36, DTNBP1, MRPS30, UMODL1-AS1, PDZK1IP1, H2AP, MTO1, MIR3620, DZANK1, PTCH1, NACC1, TIGD3, GDNF, YIPF6, LSS, GAS1, UBE2G2, GLI1, ITM2B, YBEY, MEIOC, GULP1,
ACADM, COPB2, ABAT, HECW1, POM121L2, ANKRD40, OR5L1, OR5L2, RALGAPA1, TMCO6, LRRC4B, AGBL3, ZDHHC20, ROBO3, SLC29A3, KCNJ6, LMO4, CLTC, PPP6C, CCT7, GPRC5A, GINS1, ROR2, UBE4A, NEO1,
DCC, QRFP, MRPL58, OTOF, FNIP2, NHLRC3, HTR4, HIGD2A, ZDHHC18, NAALAD2, IL10, MYEF2, ARSA, ICA1, C16orf86, CCDC172, ABHD18, EMC2, IDI2, HAGH, MSTO1, CALHM6, PRKAA1, RAB2A, STK35,
CAPN14, GKAP1, ASPA, RPN1, AGA, FIBP, PRMT7, FKBP4, CUX2, INKA2, LMBRD2, CRYGN, CBX7, HINT3, TPRX1, PREPL, ZNF800, IRS2, SLC33A1, PRKD3, TP53I3, SUGCT, CLEC2D, RTL6, RAB4A,
FOXP4, AKAP9, QPCT, ZNF20, TTPAL, SAMM50, ADD1, STS, HS2ST1, PHF14, MST1, CYREN, H4C3, H4C12, H4C8, TRPM5, PPP1R9A, SLC52A1, TAF12, NAPG, WNT10A, PLCXD1, MZT2A, MZT2B, KCTD13,
CLRN3, AP1S1, GUCY1B1, NAPB, RPS6KA2, PDCD6IP, CSPG4, PRKN, PDCD10, TECPR1, ZNF181, ZNF460, RBM14, GDF5, FBP2, BEAN1, FAM171A2, ALG9, PSMD7, SGCZ, ZRANB1, TXNDC17, CFAP52, TOR3A, AGAP3,
ST6GALNAC4, LRRK1, PLA1A, PDHA1, USP24, PRDX1, ROCK2, C8orf58, CPD, LPAR2, IVD, PPT1, HPN, BLOC1S1, CYB5R4, SMLR1, BCAR3, MOB1A, MOB1B, NPLOC4, NLRC4, PRKCD, PPP1R3C, TATDN1, INSR,
TRMT1, SAMD12, SMC4, TMEM160, CHST15, THEM6, TUBB4A, KCNH2, SCLY, SPOCK2, ZFYVE1, CRACDL, COX11, CLGN, CYP20A1, OR51M1, ITCH, CCDC138, NCAPG, KIF2C, AGL, GOSR1, PRRC2B, THAP9, TTC7A,
PARS2, CD53, MPC1, DDX56, ZNF267, TMEM45B, SLC16A7, RNF121, DENND5B, ANKS6, PRDX5, CKAP2, GLO1, CHD2, CDHR4, RASSF9, TXN2, TPP1, NDOR1, SLC35F5, ZSCAN22, CTAGE1, SMU1, NBR1, MRPL49,
PPDPF, FGF10, SRR, AS3MT, LRRC75B, HMBS, SKA2, ERG28, TMEM106C, TRIM8, SNX17, SYT8, C19orf47, RSBN1L, ANKRD24, PHB1, GRK6, REXO1L1P, CFAP107, NXNL2, UFSP2, PTPA, NSD3, FAT3, PFAS,
LINC01555, ARHGEF15, ARK2C, SARS2, ZDHHC7, KLK10, SLC22A25, CTSD, OXCT1, UBE2H, NAV3, DSPP, CAPN3, HCCS, BAG2, PTPRT, CCT8L2, AMZ2, SCN3A, SH3RF2, CMC2, MRPL18, UQCRC1, CLMN, INTU,
GNAI1, MOGS, TRPM6, CTAGE9, HCFC1R1, SLC6A15, KIF4A, CHPF2, GFI1, PRELID1, KIFAP3, ERO1B, BSCL2, ZBED8L, ZBED11, MTHFS, KYAT3, CCKBR, AXDND1, NRBF2, LAMC2, ARL6, ZDHHC9, IL1R1, NRBP1,
RPL39L, TUBG2, SOS2, DRC9, COX6A1, TRAK1, DIABLO, FTO, GREB1, NELL1, ARHGAP9, DERL2, SMPD2, ANGPTL1, HOXC5, ENTREP3, SHH, TMF1, BLTP2, CPNE7, NUP62CL, ZNG1A, DIPK2A, PGBD3, ERCC6-PGBD3,
RBM45, KDSR, NDUFS6, CDC73, MIA2, ZFPM1, GRB14, CACNB4, GTPBP3, EFCC1, TRAK2, ABCB5, MOS, MAPRE3, DHDDS, C3orf38, FNDC9, TMEM120B, USO1, STIM2, PANK2, COPZ1, ARHGEF16, APIP, NT5C,
C19orf38, GOLM1, AVL9, CAMK4, TSPOAP1, ST3GAL3, ATP6V0A2, EGFL7, PFDN1, AIFM1, ZNF10, F2R, TMEM71, GNE, B4GALT3, SLC25A36, SNX29, MIGA1, SWT1, ENPP5, KBTBD8, IGFBP3, MEGF11, SOX4, UAP1,
NDUFV2, RELB, TEX47, OGDH, AP2B1, SMYD2, NLN, ADAM8, DSG2, RABEP2, ALDH1A2, SCN7A, GPAM, PCCB, CAMTA1, VDAC3, PMCH, CCL2, WNT16, PRKCZ, MPPE1, CYP26B1, ATM, XK, BLOC1S4,
TLR5, CDC37, MFSD6, TCF25, CHST10, NAXE, CEMP1, ATPAF2, STK38L, LCOR, ATOSB, HAUS2, DGAT2, PRXL2C, SPOCK1, SAMSN1, GSK3A, MRGPRD, GDI2, ZNF554, OR51Q1, OSTM1, MCU, PTPN13, LINC03042,
GPATCH2L, PYROXD2, SCARB2, NCK1, C1orf220, PROX2, SPRYD7, SHROOM4, CALML6, MTARC2, SIRT5, PEBP1, ATF2, LGALS12, TAF4B, PIK3IP1, TULP4, EIF2AK4, PRKD1, SRSF4, TRMT112, SETD3, GPR183, POC5, CTIF,
C18orf63, KIF20B, FCMR, CCDC93, CDC34, PFKFB3, RRAGA, RRAGB, PTPRM, ARL6IP1, DCAF7, DRG2, MYO1E, LEKR1, NAA15, B4GALT7, MSRB2, LMNB2, PKP4, GDI1, TESMIN, PON2, LOC148413, SLC51B, CNOT9,
ADA, RPP40, GPX1, DBNL, CYGB, C6orf89, FURIN, SLC35B4, FHOD3, PRSS40A, NECTIN2, CCDC51, MICU2, AP4B1, TMEM94, TSPYL2, TEN1, ARMC1, GCN1, GPC2, METTL18, ECT2L, GAK, ACLY, UCP1,
MEIS3, CENPM, ZNF304, KIAA1549L, FMO4, ZNF462, ADCY2, CAPN8, RMI1, ZNF345, SNX31, NAT1, SBDS, USP13, CYBC1, ZNF22, LIMS4, LIMS3, LIMS1, STARD5, COL22A1, AKNAD1, FKTN, CNPY3, SEPTIN8,
MMRN2, CCDC134, UMAD1, ZBTB24, EIF4EBP3, IL20RB, TUBGCP4, SIDT1, TSEN54, SLC7A6OS, COMMD9, ARHGAP12, SDSL, HDAC6, SLFN5, ABHD4, PIERCE2, TFB1M, LARS1, PARP11, ARFGEF1, TNFRSF17, WASF1, KLF17, TUBG1,
FAM3C, MVD, WNT9A, SMTNL2, SLFN12L, NPC1, PTGIS, FAM53A, WDR31, NAAA, CSF1R, SLC38A2, SLC5A5, WDR86, CIAPIN1, PCSK1, TAAR1, EDEM2, KIF1B, SLC22A16, ASB5, HCFC1, PDRG1, LOC102723826, SLC14A2,
TMCC2, IGSF9B, MBD5, PEBP4, CHRNB1, GCSAM, PGM1, LGMN, CHI3L2, GPX4, TC2N, LYRM4, SLC37A2, KATNBL1, RPL26, DICER1, TP53RK, CTPS2, MC4R, OTOP3, PSMC5, KMT2A, CPA4, BRD8, ATRNL1,
GARNL3, KLHL7, TSPAN4, DTNB, NDRG3, CEP290, CTAGE15, DEAF1, CDK5, SRSF9, OR2M4, MGME1, TP53AIP1, EML5, TNFRSF9, FLOT1, CMC4, BNC2, AMIGO1, CHIT1, ANKRD30B, MTF1, P2RX2, AZI2, TNFSF14,
HPF1, NUDT16L1, LIPT2, ARPC1A, CTBP1, TLCD1, PDE4DIP, EXTL1, BCL9, KCNF1, ZCCHC4, GAL3ST1, CCNT1, PKN1, TTC17, BRINP3, HIPK3, PCNX2, TARBP1, GPR50, DTX3L, RGMA, C9orf78, ENY2, TBC1D8,
ADGRE3, PLCE1, MYLK4, CYTH1, PCDH8, TSFM, PEMT, COPS5, NKAIN4, RABL2B, CTAGE8, KIF21A, TMEM204, GSPT2, ANXA9, PRSS54, USP6, HNRNPL, ACADL, LOC102723788, SEPTIN6, SEPTIN11, LMNTD2, SLX1B, DCHS1,
PEX14, PRR32, MROH7, KCNIP4, C9orf72, ASXL3, ASB8, STRC, PREX1, ADCY4, SLC43A1, RGS16, MECR, TOPAZ1, RBM47, TBR1, SMPD4, PIPOX, C1orf159, HADHA, FAM171A1, WT1, LRRN4CL, USP43, ACSL3,
CTAGE6, CREB3L1, FH, INTS4, TIMM17B, JAZF1, GIMAP2, MANEA, SLC25A42, SLC27A2, GLCCI1, SUSD4, MS4A8, PSMB6, ETFBKMT, IL13, ELOVL5, SLC35D2, PKHD1L1, ACBD4, MAGI3, OSTN, IFT81, ABCF2, SGK1,
B3GAT3, VWC2, GALT, TJP3, KGD4, C3orf52, LOC102724536, SPATC1, HSD17B14, CCDC182, TYW5, LOC102724876, ALKBH3, ZNF620, OTULIN, PAG1, RAB25, HIP1R, RABL2A, ANGPT1, BIRC2, PCCA, KLF15, CNTFR, FHDC1,
KDM5D, OR4K15, B4GALNT2, CLSTN1, ESD, TAS2R42, RSPO2, DAAM1, TXNRD2, PDXDC1, GDF6, TMEM119, REEP6, OSGEP, ZXDB, ZXDA, INTS6L, PAFAH2, IQSEC2, AFF2, TM2D1, CCNC, SLAMF6, AP2A1, MED31,
USP21, ETFA, CFL2, ZRSR2, PXDN, PPP5C, EFNA5, FGR, ZC3H7B, CPED1, CGN, EDEM3, HIBADH, CC2D1B, CTSZ, GATB, TMX3, NRBP2, SMCO3, UGCG, P2RY11, PPAN-P2RY11, CIAO3, ILDR1, FAM219A,
TM6SF1, MYO6, CASS4, ATP6V1E1, BIRC8, SMIM20, FASLG, PARP12, SUDS3, TASOR, MRPL52, TPR, EOMES, PIGX, MAPK9, DACT1, LDLRAD3, UFC1, MTCL2, CCT5, MDH1B, TTLL1, MED26, CCDC27, UBD,
FAHD1, ALDH1L1, DUSP23, SWAP70, TRIM50, NXNL1, ELMOD2, PRPSAP2, SHROOM3, IGF1R, TNFSF13, TNFSF12, TNFSF12-TNFSF13, CNIH1, PRRG3, FAM163A, CISD2, EPN3, ABCG4, PCDH11X, SHISAL2A, MAP1S, PYROXD1, NFRKB, ZNF682,
NEUROD4, PRRC2C, ACSS1, ASB13, TMEM131L, SLC15A5, MRS2, NQO2, LDAF1, UTS2, SCD5, CETN3, ADAMTS5, PNMA2, GOLPH3, ANKRD50, CRACR2B, ZNF700, ZNF69, ZNF763, ZNF439, ZNF440, WDR89, VPREB3, UBA5,
GBE1, RGS6, LAP3, KCNE3, GASK1B, DNA2, SLCO4A1, GJC3, CES5A, DIAPH1, ABHD3
